RUNDC3B
Homo sapiens, miEAA, NPInter mature

microRNAs (5):
- hsa-miR-33a-3p
- hsa-miR-93-3p
- hsa-miR-221-3p
- hsa-miR-10b-3p
- hsa-miR-16-1-3p
